Organism: Rattus norvegicus (genes given as human orthologs)
Source: Harmonizome dataset MoTrPAC Rat Endurance Exercise Training
Set type: tissue sample
Association: gene-tissue sample association by differential expression of gene across tissue samples
Measurement: gene expression by RNA-seq

High expression (1591):
ITPR2, POPDC2, NRG4, PYGL, PPARA, PDE3B, SGCA, MT-ND3, FLACC1, SLC7A6, ACVR1C, ADAMTS12, LDHB, ACO2, ABLIM3, PLIN4, SIX1, FFAR4, PPARGC1B, GSN, RNF125, CPT1B, SIK2, IDH3A, EPHX2,
CAV2, BMPER, PPP2R5A, ART3, C1QTNF9, PGM5, MT-ND2, VIM, SUCLA2, GCK, ITIH5, MT-ND5, CD300LG, ATP1A2, SPARCL1, ABHD15, HAPLN4, DGAT2, TDRD1, NABP1, CD300E, ESRRG, ADRA1D, MFN2, SLC1A3,
CDH23, EIF4E3, ANKEF1, PLAAT3, SUCLG1, LETMD1, DDR2, SH2B2, PM20D2, NR3C1, RXRG, OLFML1, DLAT, FASN, DDO, SLC2A4, MECOM, TRARG1, CAV1, CD302, GLUL, PIEZO1, MT-ND4, PLA2G15, TP53I13,
MT-ND6, FRY, SLC43A1, SLC4A4, PTPRD, PDE4D, PREX2, TDRD9, CHCHD3, PDHA1, AKR1E2, GPD2, ECI1, FITM2, FABP3, MT-ND1, BCHE, NDUFV3, ANO2, CDO1, PFKFB3, MYORG, ETFA, PPP1R1A, DAGLA,
CLCN4, PDCD1LG2, MT-CO2, SDHD, ETFB, NDUFB3, LRRC3B, G0S2, HEY2, CFD, ACACB, IRF6, SLC25A20, ALDH6A1, CYCS, UQCRFS1, PHGDH, ACSS1, CAMSAP3, WDR93, ACOX1, LGALS12, YBX2, AIG1, ACAT1,
BCKDHB, CHST13, ABCD2, DPAGT1, HOXA4, SOX6, SCPEP1, RGS2, NDUFS1, ACACA, MT-CO3, LFNG, SLC1A5, CHP2, CRLF1, ATP10D, SLC25A35, GPAT4, EBF1, MEOX2, TGM2, MPC1, CS, ESRRA, ACSF2,
ZFHX2, CALHM5, ACSS2, CERK, APOO, TSPAN12, IDH3B, TMEM182, PTGR2, PEX6, RETSAT, SAMM50, TSHR, FANCA, LRPPRC, MT-CYB, NDUFV1, ACADL, PDK2, TLCD3B, NAMPT, NDUFS3, ASPA, TMEFF1, CYC1,
NUDT8, FAM241A, EFS, HOXA5, SORT1, MAPRE3, ACADVL, ACO1, SGCG, CNTNAP1, MT-ATP6, CDH13, CBFA2T3, TIMP4, GYS1, TIMM21, INKA2, SH3KBP1, ACADM, MT-ATP8, EBF2, ACSL1, ADAMTS15, ACOT11, TAF3,
TCF15, ACADS, GRIFIN, PTGR3, RGMA, ADCY6, RMDN1, ASPNAT, KCNB1, FAM89A, GLYCTK, IVNS1ABP, NDUFB6, PIK3C2B, RB1, ECH1, FABP4, AQP7, TRHDE, GBE1, MECR, IDH2, SIK1, PLLP, MT-ND4L,
PPARG, XRCC6, PFKFB1, EHD2, CSAD, TP53INP2, APMAP, IMPA2, CNTN1, PRAG1, NTRK3, PDK1, MMD, MREG, FUT8, PDHB, LRIG1, TM6SF2, SNCG, TOGARAM2, MYO19, PDK4, TMEM79, SORBS1, NR1H3,
HADHB, NDUFV2, PXMP2, GPLD1, OSCAR, IMMT, PCYOX1, MRPL19, NDUFA6, ATP5MG, CCDC181, NDUFA10, IRF4, ACY3, CLIC5, SDHAF2, PDGFB, FNDC5, TIMM17A, HMGCL, ITPRID2, TUBA8, SDHC, SVEP1, DDHD1,
UQCRC1, LAMA4, UQCRC2, ECHDC1, NDUFC2, SDHB, UBE2A, COX7B, SLC12A8, DIPK2B, RPE, MTCH2, RNPEP, CAVIN2, NDUFB7, UGP2, NDUFAB1, TTC7B, CIDEA, UQCRB, PRR15, STK16, XPNPEP2, GYPC, COX7A2,
PEX19, BNIP3, ADORA1, HCCS, AGT, NEU2, ADRB3, SLC40A1, ABCB11, HSDL2, SLC25A42, ITPR1, PPARGC1A, SFXN5, EHHADH, LPIN1, ENPP1, ESRRB, NDUFA9, ACER3, L2HGDH, CLMP, PTGER3, TMEM252, KLF4,
MAP6D1, NDUFB10, COXFA4, LVRN, PROM2, EPB41L2, PDE4A, LETM1, SLC26A3, LIPE, KITLG, DYNLT3, CUZD1, DIPK1A, TRPC1, HK2, SULT2B1, MTFP1, FFAR2, CGREF1, NDUFA8, PHOSPHO1, LAMP1, TEX264, COQ8A,
CLYBL, MDH1, CES1, PRDX5, TPMT, ATF5, NDUFS4, COX5B, FAM151A, CELF2, TSPAN17, KCNA5, ACP5, COX6C, CHPT1, NDUFS7, SUN2, HEXB, ARHGEF16, COX7C, SLC25A5, MPO, MKNK2, HRH3, GPRIN3,
ENPP2, RPRML, COX6B1, DAPK1, HSPA12B, MAPKAPK3, TTC38, DBT, ADRB1, ENO1, SOX7, PAMR1, LCP1, PHLPP1, TC2N, SLC22A23, GDI2, PTP4A1, ADAMTSL3, FAM162A, RETN, NOCT, CCDC80, COQ10A, ACKR2,
LACTB2, BBS10, GPR146, PCCA, COX10, ACOT13, DUSP10, TPPP, DLD, KLHL24, SLC27A2, LPAR6, STIM1, ECM2, TMEM126A, PLIN1, HCAR1, DTNA, GPAM, FMC1, ETFDH, PRKAR2B, PSAT1, FAM221A, ACAD11,
SULF1, AHCYL1, LGR6, RASL12, HCAR2, ARHGEF37, AKT2, MDH2, FLCN, ACAD10, RHOBTB3, DDIT4, GPR155, PDGFRL, ATP5F1A, MTARC1, LGALS1, CCDC141, TIPARP, LAMB3, GPI, GSTZ1, ZNF423, DACT2, OGDH,
ACAA2, BTNL9, RAB11FIP5, SYCP3, FN3K, MYBPC2, PGAP2, CRLS1, ISCA1, ECSIT, PCDHB11, HSD17B12, MRS2, SLC24A3, SLC25A33, ATP5PO, COQ7, ADIPOQ, SLC46A3, GNAS, ETFBKMT, TIMM44, CHKB, SMIM19, TSPAN13,
CAT, MARCHF5, NDUFS2, AGAP2, PGM2L1, RRAGC, RAB40B, ATP1B3, ASB8, TBKBP1, SLC25A25, IL17RE, SGPL1, KYAT3, NUDT15, S100A11, RBFA, PLIN5, ACY1, HIPK2, CIAO3, ALDH5A1, PRR32, PRKAG2, TMEM171,
NFIA, MS4A2, MCU, TMEM143, PTDSS2, TMT1A, PICALM, IDH3G, MIGA2, ADAMTS4, FHIP2B, CILK1, TOB2, SCARA5, SOX5, MRPS15, AK2, NUDT12, CAPN13, PKHD1L1, ANGPT4, FH, PAPSS2, NDUFB8, PDHX,
ESRP1, GPX3, SCD, ACYP1, SHISA4, FST, OPA1, GNPAT, HDDC3, RNF144A, PNPLA7, LARP1B, PECR, NDUFS8, PEX1, MICU1, BNIP5, ABHD5, SDHA, FAHD1, CLCNKB, HIGD1A, PRPS2, TMEM100, MT-CO1,
ANXA6, DMP1, ANXA1, CIDEC, DCST1, PROM1, PMEPA1, PLEKHH3, LAMTOR1, PSTK, STARD5, PYROXD2, HACD2, CARHSP1, CSRNP3, RCBTB2, COL15A1, LIMS2, UBAC1, RXRA, THRB, KRT79, DOCK9, LDHA, PPP1R15B,
STK17B, VDAC2, YBX1, APLNR, OXCT1, GLUD1, ABCD4, CTSD, CDNF, PNPLA3, MSRB1, MYL1, MCTS1, TSPO, MTIF2, PXDN, PTP4A3, CRYBB1, INTS4, NELL1, QPRT, MPC2, MGMT, ATOSA, RNF122,
ZCCHC24, DHRS4, SDHAF1, AMOTL2, NPR3, ABLIM1, SOX17, ATP8B1, FREM1, LRIG3, VIT, PSAP, WNT11, ACLY, PLEKHF1, ANKRD40, TMCC3, ME1, ANAPC5, P2RY1, MRPL11, GLCCI1, KHSRP, COMMD9, UBE4B,
ACOT8, BICD2, GUF1, PARM1, SYAP1, HSD17B4, TMEM140, CHRDL1, SPATA6L, CADM3, ACKR4, CYTH1, HOMER2, PTPN4, LPO, RASAL3, ADGRG1, CCDC85A, MMUT, AFG3L2, SH3PXD2A, COL5A3, SULT1A1, EMC4, PFKL,
LYRM7, IL33, SLC1A7, ACADSB, OPTC, GLI2, TMEM179, PPA2, ANKH, NDUFA13, PRRG1, EXOC6, TMEM70, RNF182, SRMS, ACOX3, KCNE2, EMC2, PFKFB4, LIAS, SLC16A11, PLTP, RUFY4, ZFAND6, NDUFA2,
CDKN2C, RBPMS2, SLC19A1, VPS13A, CENPH, ENPP5, KIF16B, SBK2, ADHFE1, COQ9, PLPP6, REEP3, RAB18, ABCC9, VWF, PYURF, ANKRD44, XRCC5, ATP5F1B, HEG1, SAMD11, HECTD1, GARRE1, SH3GLB1, ALDH9A1,
KLC4, RNF130, FLAD1, APOOL, LHX6, CAB39, PRDM8, HRCT1, CRIP2, PHYH, LEP, B4GALNT1, NMNAT3, PDE3A, LYRM1, MFN1, GSR, SEMA3G, AHR, PRRG4, MFSD2A, FGD4, PODN, SPSB3, MTFR1L,
KCNJ8, DNAAF9, KCNIP4, BCL6, UFSP2, SOX9, NEDD9, GFOD1, ADAMTS5, F13A1, SGK2, SLC22A3, CRYBA4, ALDH8A1, FADS3, NIT2, PLCD1, SPSB4, FNIP2, FAM13A, NDUFS5, GPD1, MCCC1, DCLK3, HLX,
NAPRT, TRAK1, SLMAP, MRPL4, STEAP3, FNTA, ALKBH7, ATP5F1D, STON1, TCEA1, INSIG1, COL4A2, SLC28A1, HIBCH, MRPL45, TIMM50, NDUFB4, SLC25A11, PTPRM, LONP2, ASNS, MBD4, PFDN6, TRIM63, CRHR2,
NOS3, COX6A1, CORO6, MYBPH, RASA4, ABHD12, PERM1, GALNT1, BTG1, VWA8, EYA2, DHRS11, POLDIP2, HSD17B10, LRP6, ENDOG, SPG7, ADARB1, HAGH, NKIRAS2, PLK2, SMPDL3A, SERPINF1, CDKN1B, FGF18,
NDUFA3, MYOC, VDAC3, FGFRL1, ARHGAP29, CST3, MRPL48, PTH1R, HPSE, CDON, ATP5MK, TARS3, MALL, MTMR10, RAP1GAP, MRPL30, ABHD1, VPS54, DNAH1, GIPR, PHKG1, MKRN2, EIF4EBP2, DNAJA3, MYLK,
TIMM23, OSBPL1A, MRPL2, COL4A1, BAK1, CYYR1, DNAJC19, CLEC3B, GLRX3, QRSL1, POSTN, FHOD3, SREBF1, KBTBD11, ESAM, CFLAR, SNRK, SLC25A46, PDCD4, FCGR2B, NPDC1, MRPL12, FBXW5, ROCK1, NXPE1,
TSPAN8, CMA1, EMD, NDUFA11, CLPX, TUFM, WASHC2C, TBX18, ALDH3A1, NARF, NSDHL, SKAP2, GABBR1, FAM107A, RBSN, GUCD1, CNDP2, CROT, PCOLCE2, CARD10, PHLDA3, EPAS1, CISD3, PRICKLE4, HADHA,
BLVRB, GJC1, RASGRF2, MXD4, AK4, RFTN1, POU3F1, KIAA0040, NUDT7, ITPK1, DDHD2, NDUFB11, COQ5, ALDOA, PTPRT, TMEM11, IL2RA, MRPS25, IRAK3, TNFSF13, JPH3, MPST, APLP2, CYP2U1, MYC,
P4HA3, PMPCB, SELENBP1, ARHGEF15, VEGFB, PXDC1, MKKS, NUDT18, NRBP2, RANBP9, LMAN2L, MRPL24, FN1, BTG2, KBTBD12, OR51E1, MOCS2, FOXS1, UNC5B, ALB, ATPAF2, GRK5, GALM, RFX4, CYP2E1,
RADIL, HPD, ORMDL3, TELO2, PAPPA, CUL3, PKDREJ, LMO2, PPIC, NFATC4, PPM1K, HR, PON2, KCNA2, KRT17, ARHGAP24, NDRG2, TRIM7, ADAMTS1, MOCS1, ERC1, MRPS28, CPA3, ARID5A, COG2,
TACR1, CD38, OCIAD1, OXTR, DMAC2L, MRPL35, TRIT1, NUDT6, ASGR2, RCBTB1, LRCH4, CDC123, NR4A2, MRPS7, HID1, MAMDC2, PDPR, SMARCD3, TSPAN14, TNFRSF9, KLHDC2, STARD7, MAFF, FGD5, POMGNT1,
PTGER4, SLC36A2, IFIT2, CD48, MACROD1, DLX5, PTGER2, RMDN3, ADAMTS14, CALR3, MRPL20, GAREM2, MUL1, SSH2, MME, NRTN, ARHGAP31, BSCL2, PRR16, ITM2A, GATD3, SELP, KRT80, PHOSPHO2, GALE,
VGLL4, PHB2, CXCL11, ANK1, OPLAH, EPHA3, PTPN14, PIK3R6, TET3, GANC, THBD, VDAC1, CD34, ENPP3, PHKB, ABCB9, RBMS1, EIF2B5, BRAP, CD55, SP100, PPP2R1B, CDKN1A, FAM117A, PCYT1A,
TMEM14C, EXOC4, GPR157, GGT5, PPCS, SPATA33, HIPK3, ZFP91, SLC7A10, SLC25A32, PER3, LMF1, F2RL1, SUPV3L1, MCAM, SLC16A2, SIRT2, PPP1R3B, MYLIP, PLXNA2, NOD1, PEX3, DECR1, MTRES1, VLDLR,
RGS3, DNMT3A, TRNAU1AP, MRPS5, TALDO1, CUBN, ATP6V1D, TBX5, COX7A2L, MSANTD3, PTCD3, SYTL5, CD93, MCF2L, SCARB2, PKM, HOXA7, ARL8B, FGF1, PDE4C, KARS1, WDR91, CMPK1, HYCC2, NAV1,
RAB4A, MRPL18, PEX13, BRDT, PERP, AACS, SLC25A4, MRPL3, FOXP2, GJA5, SCRN3, PI16, LPAR4, TNFAIP8, GADD45G, ANO1, RALGAPA2, AK1, SLC25A51, TTPA, ADSS1, GLO1, TDRP, MCCC2, GCDH,
SLC29A1, GRPEL1, CCDC88C, TMEM38B, B3GLCT, WNT5B, TM4SF1, LYPLA1, PPL, IARS2, AFG1L, TMEM47, SIRT3, AMHR2, ADAM19, ACSL5, PPDPF, MAP7D3, SPRING1, SLC25A23, TSKU, DLL4, APLN, FGF16, PCDHB12,
BOLA3, PCF11, DPEP1, PTGS2, ERCC5, ATP6V1A, RIN2, PLOD1, RIMOC1, CACHD1, PINK1, MGLL, PCNX1, RANBP2, THRA, UCK2, SGCB, OXA1L, DPP7, ADAM15, ASPG, ERLEC1, MRPL47, KLHL29, ANO10,
JAG1, FOXRED1, CRAT, CDADC1, C1QTNF5, DUSP23, GFM1, CCNC, ALG8, FASTK, PMAIP1, TMEM134, FNIP1, ATP2B4, TXNIP, EIF4EBP1, IQUB, PGRMC2, SLC16A1, PROCR, TLK2, DLST, TPPP3, STXBP2, SEC11C,
EFNA5, TMEM44, KCND3, ATXN2, TMEM50B, OSBPL11, LPGAT1, GRIP2, TMTC2, RASD1, ST6GALNAC6, LUM, TPCN1, ARFGEF2, FRYL, UQCC1, DDOST, CDC25A, PLA2G2A, CAVIN1, DLL1, PCDHB8, RGS5, CTSF, CXCL9,
SIGLEC10, MIEF1, SFRP4, KIF1C, SYNJ2BP, MST1R, PTPN12, GADD45A, RBM17, STX6, CHI3L1, SMIM8, EGR3, TATDN3, NUAK1, GGTA1, CCM2, C1GALT1, UCP3, RNF13, GFPT2, CYSLTR1, CCN5, BCAP31, CYP46A1,
TGFBI, TEAD1, ZFYVE1, AKAP1, ERP44, DTX2, PMM1, EIF3M, PHF5A, PTEN, CUEDC2, CKS1B, TSPAN11, UPK1B, AGPAT3, CBR3, API5, GYS2, LTBP2, SYT15, NEK10, MRPS30, ABCC10, PCDH18, COQ3,
VPS28, HACL1, OLA1, NME2, AGAP1, DKK2, SLC4A1, MLF2, GALNT18, CDH15, FOXN2, ATP2A3, ATRNL1, HIGD2A, PDSS2, CDCA7, MCEE, AAMDC, GNG11, SIX4, PPFIBP2, FBLN2, QKI, CHCHD6, LYSMD3,
FNBP1L, TRIM47, COQ2, DPT, HIBADH, APOBEC1, EMC6, HSPA9, PDE7B, GGH, FOXN3, CTSZ, AGL, EIF2S3, CRIPT, RILP, MYOM3, MB, ADGRG3, PIGQ, MRPL55, FASTKD1, PAM16, ANKRD17, PDPN,
SQOR, HAPSTR1, HIVEP2, IKBKE, MYH7B, SNN, GIMAP7, PRODH, KCTD20, NCAPG, NOG, CCL11, GRSF1, TRIM14, ALAS1, MAP4K4, PCDHB16, NRARP, RFC4, PELI1, NDUFAF1, P2RX1, KRT2, TBC1D30, C6,
CAST, ANXA3, UQCC6, SLC25A26, PANK2, PALD1, IDH1, CHM, PITHD1, TIMM8B, NCKAP5L, UBE2B, HOGA1, PARL, FOSB, NDUFAF4, WDR62, HRAS, PREP, GSTA4, ZNF296, ATP7B, LPIN2, HOXA6, RPS6KA4,
RTN4IP1, MFSD8, GHITM, POLE, PSMA6, COA3, PPM1M, HBP1, TOMM22, ANGPTL1, CD40, STRN, MUC6, ARRDC3, YWHAB, ABCB8, ATRN, CPT2, LRP1, MLYCD, TRPT1, MOGAT2, ULK2, CD28, ADSL,
SYNPO2L, RC3H1, SERINC2, FASTKD4, MRPS14, MRAP, PSEN2, AIFM1, CRIM1, ANKRD50, CLUH, CRIP1, CHST12, NAAA, TRNT1, MAIP1, SEC14L4, ADCY3, C1QBP, TIE1, ASPN, TMEM120B, RMND1, IQSEC1, PDS5A,
AFAP1L1, TXLNG, VIPAS39, CYRIA, SLC2A13, MAP3K7CL, EIF3J, SLC2A9, PRSS23, ITPKA, CYTL1, SLC16A7, CHRD, TMEM106B, ENPEP, PPP4R2, PFKM, ACYP2, MLH1, CDC25B, HECA, FCGRT, TPP2, CDH5, PBK,
RAP2C, MPZL2, ZCCHC4, STEAP4, PPP3CB, CLPP, KLF9, ST3GAL1, DEGS1, PGM1, DPEP3, GNAI1, R3HDM2, OPHN1, SALL4, DAG1, NFATC1, ZFYVE9, MRPL28, GFM2, PPP2R5D, ETV3, FOXO1, RIMKLA, TANK,
TMPRSS9, FER1L5, NEB, KCMF1, PLS3, CSMD1, PMM2, TMEM242, TMBIM6, AKAP13, RTL9, HOMER3, HABP4, CTSC, AGK, P4HA1, WWP1, VPS41, MON1A, SLC41A1, CAPN2, ATRX, RCOR3, TMEM33, FBXO32,
RASGRP2, SVIL, MRPL13, RERGL, FUNDC2, PRG4, PRDX1, ABHD17A, TBC1D1, SHC1, MRPL43, ITPKB, NT5C3A, DNAJC28, PRKCI, TMEM126B, GEM, ARHGAP11A, COQ4, SACM1L, ANKRD9, TUBGCP5, ANGPTL4, ITGA6, SLC27A1,
PVR, DELE1, POLR2E, PDZD9, UTRN, SLC25A45, TM6SF1, MRPL42, PSMC6, CNST, TBC1D16, SYNE1, ZNF292, ELOVL5, PDE4B, MRPL16, ETF1, POMC, MBL2, CSPG4, ELOC, GIMAP8, TRPM7, PXMP4, BLTP2,
FOS, GABRR2, BCL6B, UBE2D3, UST, KCNJ11, TMED5, GGCT, CPPED1, ROMO1, DHODH, CALM1, ANAPC13, HES1, RESF1, CHAD, KLHDC1, MFF, TMEM223, HSPG2, PRKCH, CNOT7, FAF1, RASIP1, RNF7,
DERA, NEURL2, BTBD19, ETS1, THSD1, CCNI, IFITM3, HERC3, CROCC, CCDC134, RABGAP1L, LNX2, ECSCR, COMT, COPS2, THRSP, METTL4, COX15, INPP1, AARSD1, ALAS2, PHLDA1, RASSF9, PLXND1, TUBA1B,
RCOR2, NR4A1, UBE2E2, IKZF2, SEMA6B, GTF2IRD1, DYRK1B, MKLN1, FERMT2, SEC31B, AMZ1, LRRC20, RPUSD3, FGF10, COL6A5, PRKD1

Low expression (45):
HPCAL4 SMARCA4 TMEM59L ZBTB8B NF2 TTC22 ATF6B APBB1 BMERB1 PRPF19 ARHGAP42 CAPN5 HMGCR DGKI ANKFY1 NDNF DDR1 SHARPIN BORCS6 STAT2 MORF4L2 RAD9A AGTRAP EP400 USP22
BAHD1 SF3B2 DHX34 OBSL1 SSBP4 METTL3 IRF2BPL CDCP1 F11R SPATA46 CDK5RAP2 PPME1 SF3A2 CYB561 CCDC184 CCDC74A ERBB4 ADAR RNF220 LLGL1

Gene set: t60-adrenal_male_1w
rat tissue sample identified by [tissue]_[sex]_[age in weeks] (Molecular Transducers of Physical Activity Consortium)
